Gene set: Telomere Maintenance
Species: Homo sapiens
Database: Enrichr library Elsevier Pathway Collection
Set type: genes taking part in a curated pathway
Resource: http://www.transgene.ru/disease-pathways/

Genes (22):
- m_Tel1p
- ATM (ATM serine/threonine kinase)
- TEP1 (telomerase associated protein 1)
- TERF1 (telomeric repeat binding factor 1)
- HNRNPA1 (heterogeneous nuclear ribonucleoprotein A1)
- TERF2 (telomeric repeat binding factor 2)
- XRCC6 (X-ray repair cross complementing 6)
- RAD50 (RAD50 double strand break repair protein)
- TERC (telomerase RNA component)
- TERF2IP (TERF2 interacting protein)
- POT1 (protection of telomeres 1)
- TP53 (tumor protein p53)
- TERT (telomerase reverse transcriptase)
- XRCC5 (X-ray repair cross complementing 5)
- TNKS (tankyrase)
- DKC1 (dyskerin pseudouridine synthase 1)
- TNKS2 (tankyrase 2)
- MRE11 (MRE11 double strand break repair nuclease)
- NBN (nibrin)
- TINF2 (TERF1 interacting nuclear factor 2)
- ABL1 (ABL proto-oncogene 1, non-receptor tyrosine kinase)
- AKT1 (AKT serine/threonine kinase 1)
